# peptidoglycan binding

Organism: Homo sapiens
Source: Harmonizome dataset GO Molecular Function Annotations
Set type: molecular function
Association: gene-molecular function associations from curated gene annotations
Measurement: association by literature curation

Interacting selectively and non-covalently, in a non-covalent manner, with peptidoglycan, any of a class of glycoconjugates found in bacterial cell walls. (Gene Ontology, GO_0042834)

Genes (11):
- PGLYRP1 (peptidoglycan recognition protein 1)
- TREM2 (triggering receptor expressed on myeloid cells 2)
- PGLYRP4 (peptidoglycan recognition protein 4)
- RNASE7 (ribonuclease A family member 7)
- NOD1 (nucleotide binding oligomerization domain containing 1)
- JCHAIN (joining chain of multimeric IgA and IgM)
- NLRP3 (NLR family pyrin domain containing 3)
- PGLYRP2 (peptidoglycan recognition protein 2)
- TLR2 (toll like receptor 2)
- PGLYRP3 (peptidoglycan recognition protein 3)
- NOD2 (nucleotide binding oligomerization domain containing 2)

Link: http://amigo.geneontology.org/amigo/term/GO:0042834
